Abnormality of extrapyramidal motor function
Homo sapiens, Human Phenotype Ontology gene annotations

A neurological condition related to lesions of the basal ganglia leading to typical abnormalities including akinesia (inability to initiate changes in activity and perform volitional movements rapidly and easily), muscular rigidity (continuous contraction of muscles with constant resistance to passive movement), chorea (widespread arrhythmic movements of a forcible, rapid, jerky, and restless nature), athetosis (inability to sustain the muscles of the fingers, toes, or other group of muscles in a fixed position), and akathisia (inability to remain motionless).

Identifier: HP:0002071
Synonyms: Extrapyramidal dysfunction; Extrapyramidal signs; Extrapyramidal symptoms; Extrapyramidal syndrome; Extrapyramidal tract signs
Parent terms: is a Abnormal central motor function
Child terms with annotated genes: Parkinsonism (156); Bradykinesia (130); Exaggerated startle response (37); Extrapyramidal muscular rigidity (16); Progressive extrapyramidal movement disorder (9); Extrapyramidal dyskinesia (7); Athetoid cerebral palsy (3)

Genes with this phenotype in their diseases (136):
- ABCA7 (ATP binding cassette subfamily A member 7): Alzheimer disease 9 (OMIM:608907, occasional)
- ACD (ACD shelterin complex subunit and telomerase recruitment factor): Familial melanoma (ORPHA:618, occasional)
- ADAR (adenosine deaminase RNA specific): Aicardi-Goutières syndrome (ORPHA:51, frequent)
- ALG13 (ALG13 UDP-N-acetylglucosaminyltransferase subunit): developmental and epileptic encephalopathy, 36 (OMIM:300884, 1/1)
- APOE (apolipoprotein E): Alzheimer disease 3 (OMIM:607822)
- AQP4 (aquaporin 4): Megalencephalic leukoencephalopathy with subcortical cysts (ORPHA:2478, occasional)
- ATP7B (ATPase copper transporting beta): Wilson disease (OMIM:277900, 1/1)
- ATXN1 (ataxin 1): spinocerebellar ataxia type 1 (OMIM:164400)
- ATXN10 (ataxin 10): spinocerebellar ataxia type 10 (OMIM:603516)
- ATXN3 (ataxin 3): Machado-Joseph disease (OMIM:109150); Machado-Joseph disease type 1 (ORPHA:276238, very frequent); Machado-Joseph disease type 3 (ORPHA:276244, very frequent); 1 more
- ATXN7 (ataxin 7): spinocerebellar ataxia 7 (OMIM:164500)
- BAP1 (BRCA1 associated deubiquitinase 1): Familial melanoma (ORPHA:618, occasional)
- BAZ1B (bromodomain adjacent to zinc finger domain 1B): Williams syndrome (ORPHA:904, very frequent)
- BOLA3 (bolA family member 3): multiple mitochondrial dysfunctions syndrome 2 (OMIM:614299)
- BUD23 (BUD23 rRNA methyltransferase and ribosome maturation factor): Williams syndrome (ORPHA:904, very frequent)
- C19orf12 (chromosome 19 open reading frame 12): neurodegeneration with brain iron accumulation 4 (OMIM:614298)
- CBS (cystathionine beta-synthase): Homocystinuria due to cystathionine beta-synthase deficiency (ORPHA:394, occasional)
- CDK4 (cyclin dependent kinase 4): Familial melanoma (ORPHA:618, occasional)
- CDKN2A (cyclin dependent kinase inhibitor 2A): Familial melanoma (ORPHA:618, occasional)
- CDKN2B (cyclin dependent kinase inhibitor 2B): Familial melanoma (ORPHA:618, occasional)
- CHCHD10 (coiled-coil-helix-coiled-coil-helix domain containing 10): Frontotemporal dementia with motor neuron disease (ORPHA:275872, frequent)
- CHMP2B (charged multivesicular body protein 2B): Behavioral variant of frontotemporal dementia (ORPHA:275864, occasional); Progressive non-fluent aphasia (ORPHA:100070, occasional)
- CLIP2 (CAP-Gly domain containing linker protein 2): Williams syndrome (ORPHA:904, very frequent)
- CLN3 (CLN3 lysosomal/endosomal transmembrane protein, battenin): neuronal ceroid lipofuscinosis 3 (OMIM:204200)
- CLN6 (CLN6 transmembrane ER protein): ceroid lipofuscinosis, neuronal, 6B (Kufs type) (OMIM:204300)
- CLPB (ClpB family mitochondrial disaggregase): 3-methylglutaconic aciduria-neonatal cataract-neurologic involvement-congenital neutropenia syndrome (ORPHA:445038, frequent)
- CP (ceruloplasmin): aceruloplasminemia (OMIM:604290)
- CTC1 (CST telomere replication complex component 1): cerebroretinal microangiopathy with calcifications and cysts 1 (OMIM:612199)
- CTSF (cathepsin F): neuronal ceroid lipofuscinosis 13 (OMIM:615362)
- CYP27A1 (cytochrome P450 family 27 subfamily A member 1): Cerebrotendinous xanthomatosis (ORPHA:909, frequent)
- DCAF17 (DDB1 and CUL4 associated factor 17): Woodhouse-Sakati syndrome (OMIM:241080)
- DCTN1 (dynactin subunit 1): Perry syndrome (ORPHA:178509, very frequent)
- DDB2 (damage specific DNA binding protein 2): Xeroderma pigmentosum (ORPHA:910, occasional)
- DNAJC30 (DnaJ heat shock protein family (Hsp40) member C30): Williams syndrome (ORPHA:904, very frequent)
- DNAJC5 (DnaJ heat shock protein family (Hsp40) member C5): ceroid lipofuscinosis, neuronal, 4 (Kufs type) (OMIM:162350)
- EIF4H (eukaryotic translation initiation factor 4H): Williams syndrome (ORPHA:904, very frequent)
- ELN (elastin): Williams syndrome (ORPHA:904, very frequent)
- ERCC2 (ERCC excision repair 2, TFIIH core complex helicase subunit): Xeroderma pigmentosum (ORPHA:910, occasional)
- ERCC3 (ERCC excision repair 3, TFIIH core complex helicase subunit): Xeroderma pigmentosum (ORPHA:910, occasional)
- ERCC4 (ERCC excision repair 4, endonuclease catalytic subunit): Xeroderma pigmentosum (ORPHA:910, occasional)
- ERCC5 (ERCC excision repair 5, endonuclease): Xeroderma pigmentosum (ORPHA:910, occasional)
- ETHE1 (ETHE1 persulfide dioxygenase): Ethylmalonic encephalopathy (ORPHA:51188, frequent); ethylmalonic encephalopathy (OMIM:602473)
- FBXO7 (F-box protein 7): parkinsonian-pyramidal syndrome (OMIM:260300)
- FKBP6 (FKBP prolyl isomerase family member 6 (inactive)): Williams syndrome (ORPHA:904, very frequent)
- FLRT1 (fibronectin leucine rich transmembrane protein 1): Spastic paraplegia-optic atrophy-neuropathy syndrome (ORPHA:320406, occasional)
- FUS (FUS DNA/RNA binding protein): Frontotemporal dementia with motor neuron disease (ORPHA:275872, frequent)
- GAMT (guanidinoacetate N-methyltransferase): Guanidinoacetate methyltransferase deficiency (ORPHA:382, frequent)
- GBE1 (1,4-alpha-glucan branching enzyme 1): Adult polyglucosan body disease (ORPHA:206583, occasional)
- GCH1 (GTP cyclohydrolase 1): Autosomal dominant dopa-responsive dystonia (ORPHA:98808, frequent)
- GPRC5B (G protein-coupled receptor class C group 5 member B): Megalencephalic leukoencephalopathy with subcortical cysts (ORPHA:2478, occasional)
- GRN (granulin precursor): Behavioral variant of frontotemporal dementia (ORPHA:275864, occasional); Progressive non-fluent aphasia (ORPHA:100070, occasional)
- GTF2I (general transcription factor IIi): Williams syndrome (ORPHA:904, very frequent)
- GTF2IRD1 (GTF2I repeat domain containing 1): Williams syndrome (ORPHA:904, very frequent)
- GTF2IRD2 (GTF2I repeat domain containing 2): Williams syndrome (ORPHA:904, very frequent)
- HEPACAM (hepatic and glial cell adhesion molecule): Megalencephalic leukoencephalopathy with subcortical cysts (ORPHA:2478, occasional)
- HEXB (hexosaminidase subunit beta): Sandhoff disease, juvenile form (ORPHA:309162, occasional)
- HPRT1 (hypoxanthine phosphoribosyltransferase 1): Hypoxanthine guanine phosphoribosyltransferase partial deficiency (ORPHA:79233, occasional); Lesch-Nyhan syndrome (OMIM:300322)
- HTRA1 (HtrA serine peptidase 1): cerebral arteriopathy, autosomal recessive, with subcortical infarcts and leukoencephalopathy 2 (OMIM:600142)
- IARS2 (isoleucyl-tRNA synthetase 2, mitochondrial): Leigh syndrome (ORPHA:506, occasional)
- IFIH1 (interferon induced with helicase C domain 1): Aicardi-Goutières syndrome (ORPHA:51, frequent)
- IMPDH2 (inosine monophosphate dehydrogenase 2): Autosomal dominant dopa-responsive dystonia (ORPHA:98808, frequent)
- ITPR1 (inositol 1,4,5-trisphosphate receptor type 1): spinocerebellar ataxia type 29 (OMIM:117360, 6/14); aniridia-cerebellar ataxia-intellectual disability syndrome (OMIM:206700, 1/4)
- KLC2 (kinesin light chain 2): Spastic paraplegia-optic atrophy-neuropathy syndrome (ORPHA:320406, occasional)
- L2HGDH (L-2-hydroxyglutarate dehydrogenase): L-2-hydroxyglutaric aciduria (OMIM:236792); L-2-hydroxyglutaric aciduria (ORPHA:79314, frequent)
- LIMK1 (LIM domain kinase 1): Williams syndrome (ORPHA:904, very frequent)
- LIPT1 (lipoyltransferase 1): lipoyl transferase 1 deficiency (OMIM:616299)
- LSM11 (LSM11, U7 small nuclear RNA associated): Aicardi-Goutières syndrome (ORPHA:51, frequent)
- LYST (lysosomal trafficking regulator): Attenuated Chédiak-Higashi syndrome (ORPHA:352723, occasional)
- MAPT (microtubule associated protein tau): Behavioral variant of frontotemporal dementia (ORPHA:275864, occasional); Progressive non-fluent aphasia (ORPHA:100070, occasional)
- MC1R (melanocortin 1 receptor): Familial melanoma (ORPHA:618, occasional)
- METTL27 (methyltransferase like 27): Williams syndrome (ORPHA:904, very frequent)
- MGMT (O-6-methylguanine-DNA methyltransferase): Familial melanoma (ORPHA:618, occasional)
- MICU1 (mitochondrial calcium uptake 1): proximal myopathy with extrapyramidal signs (OMIM:615673, 15/28)
- MINPP1 (multiple inositol-polyphosphate phosphatase 1): pontocerebellar hypoplasia, type 16 (OMIM:619527, 7/8)
- MITF (melanocyte inducing transcription factor): Familial melanoma (ORPHA:618, occasional)
- MLC1 (modulator of VRAC current 1): Megalencephalic leukoencephalopathy with subcortical cysts (ORPHA:2478, occasional)
- MMACHC (metabolism of cobalamin associated C): methylmalonic aciduria and homocystinuria type cblC (OMIM:277400)
- NAA60 (N-alpha-acetyltransferase 60, NatF catalytic subunit): basal ganglia calcification, idiopathic, 9, autosomal recessive (OMIM:620786, 1/2)
- NAGA (alpha-N-acetylgalactosaminidase): Alpha-N-acetylgalactosaminidase deficiency type 1 (ORPHA:79279, frequent)
- NCF1 (neutrophil cytosolic factor 1): Williams syndrome (ORPHA:904, very frequent)
- NDUFS7 (NADH:ubiquinone oxidoreductase core subunit S7): mitochondrial complex I deficiency, nuclear type 3 (OMIM:618224)
- NFU1 (NFU1 iron-sulfur cluster scaffold): multiple mitochondrial dysfunctions syndrome 1 (OMIM:605711, 1/1)
- NR4A2 (nuclear receptor subfamily 4 group A member 2): Autosomal dominant dopa-responsive dystonia (ORPHA:98808, frequent)
- OPA3 (outer mitochondrial membrane lipid metabolism regulator OPA3): optic atrophy 3 (OMIM:165300); 3-methylglutaconic aciduria type 3 (OMIM:258501)
- PANK2 (pantothenate kinase 2): pantothenate kinase-associated neurodegeneration (OMIM:234200)
- PLAA (phospholipase A2 activating protein): PLAA-associated neurodevelopmental disorder (ORPHA:521426, frequent); neurodevelopmental disorder with progressive microcephaly, spasticity, and brain anomalies (OMIM:617527, 7/7)
- PLP1 (proteolipid protein 1): Spastic paraplegia type 2 (ORPHA:99015, frequent); Pelizaeus-Merzbacher disease, classic form (ORPHA:280219, occasional)
- POLG (DNA polymerase gamma, catalytic subunit): Autosomal dominant progressive external ophthalmoplegia (ORPHA:254892, occasional)
- POLG2 (DNA polymerase gamma 2, accessory subunit): Autosomal dominant progressive external ophthalmoplegia (ORPHA:254892, occasional)
- POT1 (protection of telomeres 1): Familial melanoma (ORPHA:618, occasional)
- PRDX1 (peroxiredoxin 1): methylmalonic aciduria and homocystinuria type cblC (OMIM:277400)
- PRNP (prion protein (Kanno blood group)): Gerstmann-Straussler-Scheinker syndrome (ORPHA:356, frequent); Fatal familial insomnia (ORPHA:466, frequent)
- PSEN1 (presenilin 1): Alzheimer disease 3 (OMIM:607822); Behavioral variant of frontotemporal dementia (ORPHA:275864, occasional); Progressive non-fluent aphasia (ORPHA:100070, occasional)
- PTS (6-pyruvoyltetrahydropterin synthase): 6-pyruvoyl-tetrahydropterin synthase deficiency (ORPHA:13, occasional)
- RARS1 (arginyl-tRNA synthetase 1): leukodystrophy, hypomyelinating, 9 (OMIM:616140)
- RFC2 (replication factor C subunit 2): Williams syndrome (ORPHA:904, very frequent)
- RNASEH2A (ribonuclease H2 subunit A): Aicardi-Goutières syndrome (ORPHA:51, frequent)
- RNASEH2B (ribonuclease H2 subunit B): Aicardi-Goutières syndrome (ORPHA:51, frequent)
- RNASEH2C (ribonuclease H2 subunit C): Aicardi-Goutières syndrome (ORPHA:51, frequent)
- RNU7-1 (RNA, U7 small nuclear 1): Aicardi-Goutières syndrome (ORPHA:51, frequent)
- RRM2B (ribonucleotide reductase regulatory TP53 inducible subunit M2B): Autosomal dominant progressive external ophthalmoplegia (ORPHA:254892, occasional)
- SAMHD1 (SAM and HD domain containing deoxynucleoside triphosphate triphosphohydrolase 1): Aicardi-Goutières syndrome (ORPHA:51, frequent)
- SERAC1 (serine active site containing 1): 3-methylglutaconic aciduria with deafness, encephalopathy, and Leigh-like syndrome (OMIM:614739); MEGDEL syndrome (ORPHA:352328, occasional)
- SERPINI1 (serpin family I member 1): familial encephalopathy with neuroserpin inclusion bodies (OMIM:604218)
- SLC16A2 (solute carrier family 16 member 2): Allan-Herndon-Dudley syndrome (ORPHA:59, occasional)
- SLC25A4 (solute carrier family 25 member 4): Autosomal dominant progressive external ophthalmoplegia (ORPHA:254892, occasional)
- SLC30A10 (solute carrier family 30 member 10): cirrhosis - dystonia - polycythemia - hypermanganesemia syndrome (OMIM:613280)
- SMPD1 (sphingomyelin phosphodiesterase 1): Chronic neurovisceral acid sphingomyelinase deficiency (ORPHA:618891, occasional)
- SNORD118 (small nucleolar RNA, C/D box 118): leukoencephalopathy with calcifications and cysts (OMIM:614561)
- SPG11 (SPG11 vesicle trafficking associated, spatacsin): Autosomal recessive spastic paraplegia type 11 (ORPHA:2822, occasional)
- SPG21 (SPG21 abhydrolase domain containing, maspardin): Autosomal recessive spastic paraplegia type 21 (ORPHA:101001, occasional)
- SPG7 (SPG7 matrix AAA peptidase subunit, paraplegin): Primary lateral sclerosis (ORPHA:35689)
- SQSTM1 (sequestosome 1): Frontotemporal dementia with motor neuron disease (ORPHA:275872, frequent); Behavioral variant of frontotemporal dementia (ORPHA:275864, occasional)
- STX1A (syntaxin 1A): Williams syndrome (ORPHA:904, very frequent)
- TANGO2 (transport and golgi organization 2 homolog): Recurrent metabolic encephalomyopathic crises-rhabdomyolysis-cardiac arrhythmia-intellectual disability syndrome (ORPHA:480864, frequent)
- TARDBP (TAR DNA binding protein): Frontotemporal dementia with motor neuron disease (ORPHA:275872, frequent)
- TBC1D24 (TBC1 domain family member 24): Progressive myoclonic epilepsy with dystonia (ORPHA:352596, occasional); developmental and epileptic encephalopathy, 16 (OMIM:615338)
- TBK1 (TANK binding kinase 1): Frontotemporal dementia with motor neuron disease (ORPHA:275872, frequent)
- TBL2 (transducin beta like 2): Williams syndrome (ORPHA:904, very frequent)
- TERF2IP (TERF2 interacting protein): Familial melanoma (ORPHA:618, occasional)
- TERT (telomerase reverse transcriptase): Familial melanoma (ORPHA:618, occasional)
- TH (tyrosine hydroxylase): Autosomal recessive dopa-responsive dystonia (ORPHA:101150, frequent); TH-deficient dopa-responsive dystonia (OMIM:605407)
- TMEM106B (transmembrane protein 106B): Behavioral variant of frontotemporal dementia (ORPHA:275864, occasional); Progressive non-fluent aphasia (ORPHA:100070, occasional)
- TMEM240 (transmembrane protein 240): Spinocerebellar ataxia type 21 (ORPHA:98773, very frequent); spinocerebellar ataxia type 21 (OMIM:607454)
- TMEM270 (transmembrane protein 270): Williams syndrome (ORPHA:904, very frequent)
- TREM2 (triggering receptor expressed on myeloid cells 2): Behavioral variant of frontotemporal dementia (ORPHA:275864, occasional); Progressive non-fluent aphasia (ORPHA:100070, occasional)
- TREX1 (three prime repair exonuclease 1): Aicardi-Goutieres syndrome 1 (OMIM:225750); Aicardi-Goutières syndrome (ORPHA:51, frequent)
- TSPOAP1 (TSPO associated protein 1): Autosomal recessive dopa-responsive dystonia (ORPHA:101150, frequent)
- TWNK (twinkle mtDNA helicase): Autosomal dominant progressive external ophthalmoplegia (ORPHA:254892, occasional)
- UBTF (upstream binding transcription factor): childhood-onset motor and cognitive regression syndrome with extrapyramidal movement disorder (OMIM:617672); Childhood-onset motor and cognitive regression syndrome with extrapyramidal movement disorder (ORPHA:500180, very frequent)
- UQCRQ (ubiquinol-cytochrome c reductase complex III subunit VII): mitochondrial complex III deficiency nuclear type 4 (OMIM:615159, 20/20)
- VCP (valosin containing protein): Frontotemporal dementia with motor neuron disease (ORPHA:275872, frequent); Behavioral variant of frontotemporal dementia (ORPHA:275864, occasional); Progressive non-fluent aphasia (ORPHA:100070, occasional)
- VPS37D (VPS37D subunit of ESCRT-I): Williams syndrome (ORPHA:904, very frequent)
- XPA (XPA, DNA damage recognition and repair factor): Xeroderma pigmentosum (ORPHA:910, occasional)
- XPC (XPC complex subunit, DNA damage recognition and repair factor): Xeroderma pigmentosum (ORPHA:910, occasional)
- ZFYVE26 (zinc finger FYVE-type containing 26): Kjellin syndrome (ORPHA:100996, frequent)

Genes in whose patients this phenotype was looked for and not seen (3):
- ATP2B3 (ATPase plasma membrane Ca2+ transporting 3): X-linked progressive cerebellar ataxia (OMIM:302500, 0/2)
- SAMD9L (sterile alpha motif domain containing 9 like): spinocerebellar ataxia 49 (OMIM:619806, 0/9)
- SYNE1 : autosomal recessive ataxia, Beauce type (OMIM:610743, 0/53)

Further genes annotated to more specific terms (202):
ACAT1, ACBD6, ACTA1, ADGRV1, ADH1C, AFG3L2, AHDC1, ALDH3A2, ALS2, AOPEP, AP5Z1, APP, ARHGEF9, ARVCF, ASNS, ATCAY, ATL1, ATN1, ATP13A2, ATP1A3, ATP5MK, ATP6AP2, ATXN2, ATXN8, ATXN8OS,
BRAT1, C9orf72, CACNA1I, CAMK2B, CAT, CHCHD2, CLTC, CMPK2, COASY, COMT, COQ2, CPA6, CSF1R, CST3, DDC, DENND5A, DHDDS, DNAJC12, DNAJC13, DNAJC6, DNM1L, DPYS, EARS2, EIF2AK1, EIF2AK2,
EIF4G1, EPG5, ERLIN1, FA2H, FARS2, FASTKD5, FGF13, FKTN, FMR1, FTH1, FTL, GABRA1, GABRD, GABRG2, GBA1, GCSH, GIGYF2, GLB1, GLRA1, GLRB, GM2A, GNE, GP1BB, GPHN, GRIA4,
HCN1, HEXA, HIKESHI, HIRA, HIVEP2, HLA-DQB1, HTRA2, HTT, JAM2, JMJD1C, JPH3, KBTBD13, KCNC3, KCNN2, KIF5A, KLHL41, LRRC7, LRRK2, LSM7, MECP2, MED11, MED16, MPO, MPV17, MT-TT,
MTHFS, MYORG, MYPN, NEB, NIT1, NOTCH3, PARK7, PCBD1, PCDH19, PDE10A, PDE8B, PDGFB, PDGFRB, PET117, PIDD1, PIGA, PINK1, PLA2G6, PLAU, PODXL, PPP2R2B, PRDX3, PRKAR1B, PRKN, PRKRA,
PRRT2, PSAP, PSEN2, PTPA, PTRHD1, PURA, RAB32, RAB39B, RAB3A, RBM10, RNU2-2, RNU5B-1, RREB1, RRM1, RRP12, SCARB2, SCN1A, SCN1B, SCN2A, SCN9A, SEC24C, SIGMAR1, SLC18A2, SLC20A2, SLC2A1,
SLC2A3, SLC32A1, SLC39A14, SLC6A3, SLC6A5, SLC6A9, SLC9A6, SNCA, SNCAIP, SNCB, SOD1, SORD, SORL1, SPR, SPTLC1, SPTLC2, STUB1, STX1B, SYNE1, SYNJ1, SYT1, TACO1, TAF1, TBP, TBX1,
TEFM, TK2, TNIK, TNR, TOMM40, TOP3A, TPM2, TPM3, TRAK1, TRMT2B, TSEN2, TSEN54, TSPYL1, TTC19, UBQLN2, UCHL1, UFD1, UQCRC1, VPS13A, VPS13C, VPS35, WARS2, WDR45, WDR73, XPR1,
ZMYM2, ZNF592
